GO term: RNA NAD-cap (NMN-forming) hydrolase activity
Species: Pseudomonas aeruginosa PAO1
Database: Gene Ontology annotations
Description: Catalysis of the reaction: a 5'-end NAD+-phospho-ribonucleoside in mRNA + H2O = a 5'-end phospho-adenosine-phospho-ribonucleoside in mRNA + beta-nicotinamide D-ribonucleotide + 2 H+.
Identifier: GO:0110153
Parent terms: is a pyrophosphatase activity; is a catalytic activity, acting on RNA
Aspect: molecular function
Evidence codes: IEA electronic annotation

Genes annotated directly (1):
- PA1823 (NADH pyrophosphatase): enables, IEA
